microRNA set: GO0043524 negative regulation of neuron apoptotic process
Species: Rattus norvegicus
Database: miEAA, miRWalk GO mature

microRNAs (16):
- rno-let-7a-5p
- rno-let-7d-5p
- rno-let-7e
- rno-let-7e-5p
- rno-miR-1-3p
- rno-miR-124-3p
- rno-miR-132-3p
- rno-miR-134-5p
- rno-miR-145-5p
- rno-miR-15b-5p
- rno-miR-16-5p
- rno-miR-212-3p
- rno-miR-31a-5p
- rno-miR-335
- rno-miR-376b-5p
- rno-miR-494-3p
